Organism: Macaca mulatta
Source: Gene Ontology annotations
Aspect: biological process
Evidence codes: IBA biological aspect of ancestor; IEA electronic annotation

Genes annotated directly (2):
- TWNK (twinkle mtDNA helicase): involved in, IEA; IBA
- RNASEH1 (ribonuclease H1): involved in, IBA

Genes annotated directly: involved in, IEA (4):
- SLC25A16 (solute carrier family 25 member 16)
- RRM1 (ribonucleotide reductase catalytic subunit M1)
- RRM2B (ribonucleotide reductase regulatory TP53 inducible subunit M2B)
- SSBP1 (single stranded DNA binding protein 1)

Genes annotated directly: involved in, IBA; IEA (4):
PRIMPOL, MGME1, POLG2, POLG

GO term: mitochondrial DNA replication
The process in which new strands of DNA are synthesized in the mitochondrion.
Identifier: GO:0006264
Synonyms: mtDNA replication; replication of mitochondrial DNA
Parent terms: is a DNA-templated DNA replication; is a mitochondrial DNA metabolic process
